# UAGCCGC

Organism: Mus musculus
Source: miEAA, miRBase Seed family mature

microRNAs (1):
mmu-miR-701-5p
